Transcription factor: LIN28B (lin-28 RNA binding posttranscriptional regulator B)
Species: Homo sapiens
Database: ChEA3 tissue library, brain
Content: genes co-expressed with the factor in samples of this tissue

Co-expressed genes (300):
TRIM71, LIN28A, IGF2BP1, PRTG, GREB1L, SALL4, MDK, NR6A1, RPS25, HNRNPA1, RPL18A, NPM1, CD24, CRABP2, SINHCAF, RP5-1155K23.4, RPS3, SUMO2, RP11-432M8.11, NEUROD4, IGF2BP3, HSPD1, RPS13, H3-3A, IGDCC3,
RPL5, PKDCC, NTRK1, RP11-735A19.2, RP11-321E2.10, TMEM97, EEF1B2, SSU72P6, RP11-432M8.13, TEAD2, PRAMEF2, G3BP1, RP11-366M4.14, MBD3L5, RPLP0, RP5-831C21.1, RP11-432M8.17, RPL10A, RP11-432M8.9, RP11-321E2.13, RPL19, SMARCC1, HMGA1, RPS20, RPL21,
NAP1L1, ARID3B, FAM90A28P, MYCLP1, RPL23, RPL17, RPS23, DLL3, RPL12, IGFBPL1, H2BC10, CHRNA3, CECR2, SERBP1, RPL30, HNRNPC, HMGN1, RACK1, CCT4, RPL35A, RCOR2, MBD3L3, FAM90A27P, SKIDA1, RAN,
NACA, H4C6, NONO, EPB41, FAM110A, SPMIP9, HMGB3, RPL24, CCNG1, RPL35, PABPC1, SNRPB, RPS5, RPL23A, RPL36, RPSA, CKS1B, RP11-366M4.19, CSE1L, RPL11, RNASE11, RP13-177J6.1, RP13-177J6.2, RPS18, EIF4A1,
AC004870.5, BTF3, RPS27, RPS17, ARID3A, PRAMEF7, PHB2, RPL27, RTRAF, GREB1, H4C13, RPL6, KDM1A, ZFP42, HDAC2, SLC25A3, RPL29, H2BC12, PRKDC, CHRNA1, RPS15A, RPL7A, PRMT1, SRP9, RPS21,
RPL39P6, RPL32, RPL38, RPL14, STK26, AHCY, PRAMEF8, H2BC9, DEK, KHDC1P1, PRDX1, EIF2S3, CCT6A, LMNB1, RPL18, CHD4, ABRACL, SRSF7, ACVR2B, IGF2BP2, SNRPF, RPL13A, YBX1, MACROH2A2, CXorf65,
SFRP2, SSU72L6, ALPG, EIF3M, TMSB15A, RBMX, H2BC8, H3C6, RPS16, RP13-177J6.3, RPL15, TRIM43, RCC2, H2AC7, RPS19, H3C8, ODC1, MAD2L1, CHD7, H2BC14, CEMIP2, PMEL, GSTP1, ZNF90, H4C2,
EEF1A1, RPL36A, RPL26, H2AC14, RPLP2, ZNF738, NUCLEOLIN, PRAMEF12, HNRNPAB, PCBP2, LRRC75A, AC016739.2, H4C11, SCML2, TPX2, MTND4P28, H4C7, PRAMEF14, XRCC5, RBM3, H2BC17, USP44, TCF3, JPT2, CTB-63M22.1,
EIF3F, HNRNPD, CNN2, H3C11, RPL31, SRSF1, LYPLA1, EIF3E, GPR142, RP1-154J13.3, RPS10, SKP2, PRAMEF27, ARL5B, CCNA2, CSH1, OR5H8, LAPTM4B, RPL37A, NME2, H3C10, RPS12, TGFBR1, HMGB2, ONECUT2,
AC096664.2, XKR7, RP4-801G22.2, PTMA, JPT1, PRAMEF34P, NBPF4, SPSB4, EIF3H, EIF3L, SLC6A18, RP11-321E2.6, GNG5, FUBP1, SEPHS1, NACA4P, OR11M1P, RPL13, BUB1B, RPLP0P2, RANBP1, RP11-476J6.1, PHF6, CRABP1, RPS11,
SNRPA, RPL22, SNRPD1, ATP5MC2, RPS24, TMEM258, BIRC5, OR13H1, MIS18A, UBE2C, EFNA5, H2AC11, SNRPD2, PRAMEF5, H2BC11, TSPAN18, GPC3, HOXB2, NME1P1, L1TD1, TRBV6-6, PPP2R1B, RP11-547M24.1, MEX3A, PPP1CC,
RPL17-C18orf32, RP11-510M2.4, KRTAP9-9, RP6-43L17.2, MRPL51, NASP, H2AC12, RP11-432M8.16, UBTFL7, RP4-801G22.3, LSM4, RPS8, BTBD17, DNMT3B, RPL4, DEFB115, FZD7, OR7E99P, SLC16A1, H2BC5, SSB, RPL3P2, OR9K2, SNRPC, TRAF4
